Organism: Saccharomyces cerevisiae S288C
Source: Gene Ontology annotations
Aspect: biological process
Evidence codes: IBA biological aspect of ancestor; IDA direct assay; IEA electronic annotation; IGI genetic interaction; IMP mutant phenotype

Genes annotated directly (13):
- ALE1 (lysophospholipid acyltransferase): acts upstream of or within, IGI with GPC1 PMID:30514764
- CHO2 (phosphatidylethanolamine N-methyltransferase): involved in, IMP PMID:23000174; IDA PMID:2445736; IGI with OPI3 PMID:2445736; IDA PMID:3066687; 3 more
- CKI1 (bifunctional choline kinase/ethanolamine kinase CKI1): involved in, IGI with EKI1 PMID:10329685; IMP PMID:10329685; IBA; IEA
- CPT1 (diacylglycerol cholinephosphotransferase): involved in, IEA
- EKI1 (bifunctional choline kinase/ethanolamine kinase EKI1): involved in, IGI with CKI1 PMID:10329685; IMP PMID:10329685; IBA
- EPT1 (bifunctional diacylglycerol cholinephosphotransferase/ethanolaminephosphotransferase): involved in, IDA PMID:2848840; IMP PMID:2848840; IEA
- GPC1 (glycerophosphocholine acyltransferase): acts upstream of or within, IGI with ALE1 PMID:30514764 | involved in, IDA PMID:27758859; IBA
- KAP95 (karyopherin beta): involved in, IGI with PCT1 PMID:19141610; IMP PMID:19141610
- OPI3 (bifunctional phosphatidyl-N-methylethanolamine N-methyltransferase/phosphatidyl-N-dimethylethanolamine N-methyltransferase): involved in, IMP PMID:23000174; IDA PMID:2445736; IGI with CHO2 PMID:2445736; IMP PMID:6337128; 2 more
- PCT1 (choline-phosphate cytidylyltransferase): involved in, IDA PMID:10397762; IEA
- PSD1 (phosphatidylserine decarboxylase 1): involved in, IDA PMID:6427211
- PSD2 (phosphatidylserine decarboxylase 2): involved in, IDA PMID:6427211
- SAH1 (adenosylhomocysteinase): involved in, IMP PMID:18591246

GO term: phosphatidylcholine biosynthetic process
The chemical reactions and pathways resulting in the formation of phosphatidylcholines, any of a class of glycerophospholipids in which the phosphatidyl group is esterified to the hydroxyl group of choline.
Identifier: GO:0006656
Synonyms: phosphatidylcholine anabolism; phosphatidylcholine biosynthesis; phosphatidylcholine formation; phosphatidylcholine synthesis
Parent terms: is a phosphatidylcholine metabolic process; is a glycerophospholipid biosynthetic process
Child terms with annotated genes: CDP-choline pathway (3)
